Organism: Rattus norvegicus
Source: miEAA, KEGG mature

microRNAs (47):
- rno-miR-29c-3p
- rno-miR-124-3p
- rno-miR-133a-5p
- rno-miR-200a-3p
- rno-miR-320-3p
- rno-miR-1-3p
- rno-miR-290
- rno-miR-350
- rno-miR-378a-3p
- rno-miR-181c-5p
- rno-miR-214-3p
- rno-miR-150-5p
- rno-miR-26b-5p
- rno-miR-322-5p
- rno-miR-30c-5p
- rno-miR-29a-3p
- rno-miR-30b-5p
- rno-miR-433-3p
- rno-miR-203a-3p
- rno-miR-30c-1-3p
- rno-miR-27a-3p
- rno-miR-181a-5p
- rno-miR-29b-3p
- rno-let-7a-5p
- rno-let-7i-5p
- rno-miR-16-5p
- rno-miR-499-5p
- rno-miR-21-5p
- rno-miR-125a-5p
- rno-miR-19b-3p
- rno-miR-30a-5p
- rno-miR-98-5p
- rno-miR-144-3p
- rno-miR-132-3p
- rno-miR-34a-5p
- rno-miR-199a-5p
- rno-miR-222-3p
- rno-miR-338-3p
- rno-miR-145-5p
- rno-miR-141-3p
- rno-miR-664-3p
- rno-miR-17-5p
- rno-miR-384-5p
- rno-miR-24-3p
- rno-miR-18a-5p
- rno-miR-206-3p
- rno-miR-344b-1-3p

microRNA set: Proteoglycans in cancer
